negative regulation of cytokine activity (GO:0060302)
Mus musculus, miEAA, GO Annotations indirect mature

microRNAs (4):
mmu-let-7e-5p, mmu-miR-27a-3p, mmu-miR-200c-3p, mmu-miR-466l-3p
